Adrenal hyperplasia
Homo sapiens, Human Phenotype Ontology gene annotations

Enlargement of the adrenal gland.

Identifier: HP:0008221
Synonyms: Enlarged adrenal glands
Parent terms: is a Abnormal adrenal morphology
Child terms with annotated genes: Macronodular adrenal hyperplasia (4); Congenital adrenal hyperplasia (7)

Genes with this phenotype in their diseases (22):
- AIRE (autoimmune regulator): Autoimmune polyendocrinopathy type 1 (ORPHA:3453, very frequent)
- ATP6V1B2 (ATPase H+ transporting V1 subunit B2): DOORS syndrome (ORPHA:79500, very rare)
- ATRX (ATRX chromatin remodeler): Cushing disease (ORPHA:96253, frequent)
- BRAF (B-Raf proto-oncogene, serine/threonine kinase): Cushing disease (ORPHA:96253, frequent)
- CACNA1D (calcium voltage-gated channel subunit alpha1 D): Primary hyperaldosteronism-seizures-neurological abnormalities syndrome (ORPHA:369929, very rare)
- CDH23 (cadherin related 23): Cushing disease (ORPHA:96253, frequent)
- CLCN2 (chloride voltage-gated channel 2): Familial hyperaldosteronism type II (ORPHA:404, occasional)
- CYP11B1 (cytochrome P450 family 11 subfamily B member 1): glucocorticoid-remediable aldosteronism (OMIM:103900); Familial hyperaldosteronism type I (ORPHA:403, frequent)
- CYP11B2 (cytochrome P450 family 11 subfamily B member 2): Familial hyperaldosteronism type I (ORPHA:403, frequent)
- CYP17A1 (cytochrome P450 family 17 subfamily A member 1): congenital adrenal hyperplasia due to 17-alpha-hydroxylase deficiency (OMIM:202110)
- CYP21A2 (cytochrome P450 family 21 subfamily A member 2): classic congenital adrenal hyperplasia due to 21-hydroxylase deficiency (OMIM:201910)
- GNAS (GNAS complex locus): ACTH-independent macronodular adrenal hyperplasia 1 (OMIM:219080)
- HSD3B2 (hydroxy-delta-5-steroid dehydrogenase, 3 beta- and steroid delta-isomerase 2): congenital adrenal hyperplasia due to 3-beta-hydroxysteroid dehydrogenase deficiency (OMIM:201810)
- KCNJ5 (potassium inwardly rectifying channel subfamily J member 5): familial hyperaldosteronism type III (OMIM:613677); Familial hyperaldosteronism type III (ORPHA:251274, very frequent)
- NR3C1 (nuclear receptor subfamily 3 group C member 1): Cushing disease (ORPHA:96253, frequent); Generalized glucocorticoid resistance syndrome (ORPHA:786, frequent)
- PDE8B (phosphodiesterase 8B): pigmented nodular adrenocortical disease, primary, 3 (OMIM:614190)
- POR (cytochrome p450 oxidoreductase): Congenital adrenal hyperplasia due to cytochrome P450 oxidoreductase deficiency (ORPHA:95699, frequent)
- PRKACA (protein kinase cAMP-activated catalytic subunit alpha): pigmented nodular adrenocortical disease, primary, 4 (OMIM:615830)
- TBC1D24 (TBC1 domain family member 24): DOORS syndrome (ORPHA:79500, very rare)
- TP53 (tumor protein p53): Cushing disease (ORPHA:96253, frequent)
- USP48 (ubiquitin specific peptidase 48): Cushing disease (ORPHA:96253, frequent)
- USP8 (ubiquitin specific peptidase 8): Cushing disease (ORPHA:96253, frequent)

Further genes annotated to more specific terms (6):
- H6PD (hexose-6-phosphate dehydrogenase/glucose 1-dehydrogenase)
- ARMC5 (armadillo repeat containing 5)
- HSD11B1 (hydroxysteroid 11-beta dehydrogenase 1)
- PRKAR1A (protein kinase cAMP-dependent type I regulatory subunit alpha)
- STAR (steroidogenic acute regulatory protein)
- KDM1A (lysine demethylase 1A)
